Organism: Mus musculus (genes given as human orthologs)
Source: Harmonizome dataset MPO Gene-Phenotype Associations
Set type: phenotype
Association: gene-phenotype associations from phenotyping studies of knockout mice
Measurement: association by various assays depending on phenotype

Genes (7):
GSX2, PSEN1, EBF1, ID4, IFT88, VAX1, NR2E1

Gene list: abnormal lateral ganglionic eminence morphology
any structural anomaly of a distinct elevation of a transient proliferating cell mass of the fetal subventricular zone; this mass contributes most of its cells to the striatum; however, neocortex, thalamus, septum and olfactory bulb neurons are also partly derived from the LGE (Mammalian Phenotype Ontology, MP_0004277)
Link: http://www.informatics.jax.org/searches/Phat.cgi?id=MP:0004277
